Gene list: gingivitis
Species: Homo sapiens
Database: Harmonizome dataset GeneRIF Biological Term Annotations
Set type: biological term
Association: gene-biological term associations from literature-supported statements describing functions of genes
Measurement: association by literature curation

Genes (25):
- ADM (adrenomedullin)
- CRP (C-reactive protein)
- CST3 (cystatin C)
- DEFA1 (defensin alpha 1)
- DEFA3 (defensin alpha 3)
- IL10 (interleukin 10)
- IL11 (interleukin 11)
- IL12A (interleukin 12A)
- IL17A (interleukin 17A)
- IL18 (interleukin 18)
- IL1A (interleukin 1 alpha)
- IL1B (interleukin 1 beta)
- IL1RN (interleukin 1 receptor antagonist)
- IL6 (interleukin 6)
- LYZ (lysozyme)
- MMP9 (matrix metallopeptidase 9)
- MPO (myeloperoxidase)
- NFATC1 (nuclear factor of activated T cells 1)
- NOS2 (nitric oxide synthase 2)
- ODC1 (ornithine decarboxylase 1)
- PRTN3 (proteinase 3)
- SMC3 (structural maintenance of chromosomes 3)
- TLR2 (toll like receptor 2)
- TNF (tumor necrosis factor)
- VEGFA (vascular endothelial growth factor A)
